Gene list: FBXO11
Species: Homo sapiens
Database: Enrichr library BioPlex 2017
Set type: proteins that physically interact with the named protein or belong to its complex
Resource: http://bioplex.hms.harvard.edu/

Genes (31):
AP3S1, AURKAIP1, C11ORF48, CCDC107, CDK13, CTBP1, DEFA6, FOSL2, FOXJ1, HSPB6, IKZF5, KIRREL2, LRRN2, MYLK2, PRDM5, PRPF3, SCML4, SOCS6, STAT2, STAU1, TCP10L, THAP7, TNFRSF10A, TNFRSF1A, WWP2,
ZBTB48, ZNF263, ZNF692, ZNF71, ZNF785, ZNRF4
